Phenotype: Pregnancy exposure
Species: Homo sapiens
Database: Human Phenotype Ontology gene annotations
Description: Exposure of pregnant women to toxins from any source, such as environmental toxins or chemicals, that may potentially cause problems such as miscarriage, preterm delivery, low birth weight, and, in some cases, developmental delays in infants.
Identifier: HP:0031437
Synonyms: Exposure during pregnancy
Parent terms: is a Pregnancy history
Child terms with annotated genes: Maternal teratogenic exposure (5)

Genes with this phenotype in their diseases (2):
- MME (membrane metalloendopeptidase): Congenital membranous nephropathy due to fetomaternal anti-neutral endopeptidase alloimmunization (ORPHA:69063, very frequent)
- SERPINC1 (serpin family C member 1): Hereditary thrombophilia due to congenital antithrombin deficiency (ORPHA:82, frequent)

Further genes annotated to more specific terms (5):
- TAF11 (TATA-box binding protein associated factor 11)
- IRF6 (interferon regulatory factor 6)
- NECTIN1 (nectin cell adhesion molecule 1)
- TP63 (tumor protein p63)
- MSX1 (msh homeobox 1)
